Regulation of Animal Organ Morphogenesis (GO:2000027)
Homo sapiens, Enrichr library GO Biological Process 2026

Set type: genes annotated to a Gene Ontology biological process
Resource: http://www.geneontology.org/

Genes (11):
- AJAP1 (adherens junctions associated protein 1)
- BTBD7 (BTB domain containing 7)
- CITED2 (Cbp/p300 interacting transactivator with ED-rich tail 2)
- MSX1 (msh homeobox 1)
- PKHD1 (PKHD1 ciliary IPT domain containing fibrocystin/polyductin)
- SAPCD2 (suppressor APC domain containing 2)
- SHH (sonic hedgehog signaling molecule)
- SIX2 (SIX homeobox 2)
- SMO (smoothened, frizzled class receptor)
- TBX1 (T-box transcription factor 1)
- WT1 (WT1 transcription factor)
